Organism: Homo sapiens
Source: Enrichr library Jensen TISSUES
Set type: genes or proteins expressed in a tissue or cell type
Resource: http://tissues.jensenlab.org/

Genes (9):
- ADIG (adipogenin)
- CSF2 (colony stimulating factor 2)
- IL11 (interleukin 11)
- IL3 (interleukin 3)
- IL7 (interleukin 7)
- KITLG (KIT ligand)
- RPS27A (ribosomal protein S27a)
- TICRR (TOPBP1 interacting checkpoint and replication regulator)
- TNFSF11 (TNF superfamily member 11)

Set: Bone_marrow_stromal_cell_line
